# Id4 (inhibitor of DNA binding 4)

Organism: Mus musculus
Source: TFLink, small- and large-scale evidence

Targets (2):
- Esr1 (estrogen receptor 1 (alpha))
- Foxa1 (forkhead box A1)
